microRNA set: GO0071346 cellular response to interferon gamma
Species: Homo sapiens
Database: miEAA, miRWalk GO mature

microRNAs (18):
hsa-let-7f-5p, hsa-miR-1-3p, hsa-miR-124-3p, hsa-miR-125a-5p, hsa-miR-155-5p, hsa-miR-16-5p, hsa-miR-186-5p, hsa-miR-21-5p, hsa-miR-24-3p, hsa-miR-25-3p, hsa-miR-26a-5p, hsa-miR-26b-5p, hsa-miR-30a-5p, hsa-miR-320a-3p, hsa-miR-324-5p, hsa-miR-346, hsa-miR-92a-3p, hsa-miR-98-5p
